CREB1 (Homo sapiens): relations recorded in MSigDB transcription factor motif sets

CREB1 controls expression of ABCE1; ABHD16A; ABR; ABTB3; ACOX3; ACVR2A; ADAM9; ADAP1; ADCY8; ADISSP; ADNP; ADNP2; ADO; AFF4; AGPAT1; AHI1; AHR; AKIRIN1; ALDH18A1; ALKBH5; ALS2; AMPD1; ANAPC10; ANAPC2; ANK2.
CREB1 controls expression of ANKH; ANKRD17; ANKS1B; AOPEP; AP1G1; AP2B1; APPBP2; AREG; AREL1; ARG2; ARID4A; ARID4B; ARIH1; ARL4D; ARL8A; ARMCX1; ARMCX6; ARTN; ATF1; ATF3; ATG5; ATL2; ATP6V0C; ATP6V0E1; ATP8B2.
CREB1 controls expression of AVPI1; BABAM2; BCL11A; BIN1; BIN3; BNIP3L; BOD1L2; BRAF; BRMS1; BTAF1; BUD31; C11orf87; C1QTNF7; C1orf35; C1orf74; C5orf15; C5orf46; C6orf62; CACNA1G; CACNB2; CALD1; CALM2; CAMK2D; CBLL1; CBX3.
CREB1 controls expression of CBX8; CCDC140; CCDC86; CCN4 [PMID 19238344]; CCNA2; CCND1 [PMID 7559524, 9990041, 10201372, 10318916, 10500157, 10915780 and 12 more]; CCND2; CCNI; CD2AP; CDC14B; CDC42; CDC42EP4; CDK2AP2; CDKN1B; CDKN2C; CDS1; CDX4; CELF6; CENPE; CENPQ; CEP15; CEP57; CEP83; CFAP68; CHAC1.
CREB1 controls expression of CHD2; CHGB; CHMP1B; CHMP2A; CHPF; CLCN3; CLCN4; CLDN6; CLDN7; CLSTN3; CMSS1; CMTR1; CNOT7; CNTROB; COL3A1; COL5A3; COQ7; CORO6; COX8A; CPNE1; CPSF7; CREB3L2; CRELD1; CREM; CRH.
CREB1 controls expression of CRHBP; CRK; CSRP2; CSTF3; CTC1; CTCF; CTNND2; CWC25; CXCL16; CYLD; CYSTM1; DAAM2; DACT1; DAD1; DCTN1; DDX19A; DDX28; DDX3X; DDX51; DENND5A; DEPDC4; DGKG; DGUOK; DHX36; DHX40.
CREB1 controls expression of DIO2; DIO3; DLST; DNAJB2; DNAJB5; DNAJC27; DNAJC7; DNAJC9; DNM3; DNTTIP1; DPH3; DTL; DUS2; DUSP1 [PMID 19585511]; DXO; E4F1; EBF1; EEF2; EFHD1; EGR1 [PMID 8483478, 8668170, 9858769, 10203854, 10826704, 11018254 and 7 more]; EGR2; EGR3; EGR4; EHD4; EIF1.
CREB1 controls expression of EIF5A; ELAVL1; ELF5; ELL2; ELMO3; ELOVL5; ENSA; EPB41; EPHA2; ERBB4; ERC1; ERF; ERLIN2; ESM1; ESRRG; ETF1; ETV5; EVX1; FAM131A; FAM167A; FAM174A; FANCD2; FBXL19; FBXL2; FBXW9.
CREB1 controls expression of FCF1; FDXR; FEZ1; FGF14; FGF6; FGF9; FLT1; FMC1; FOS [PMID 15466214]; FOSB; FOXD3; FSTL5; FXR2; G3BP2; GADD45B; GAK; GEM; GGPS1; GJD2; GLB1L; GLI1; GLOD4; GLYR1; GNAS; GNB4.
CREB1 controls expression of GNL1; GPALPP1; GPAM; GPBP1; GPM6B; GPR155; GPR3; GPRC5C; GRK6; GRM3; GRP; GSC; GTF2A1; GTF2H1; GTF3C1; GTF3C2; GZMB [PMID 18724371]; H2AC20; H2AC21; H2AC25; H2BC21; H2BC26; H4C5; HAS1; HDAC6.
CREB1 controls expression of HDX; HERPUD1; HEXIM1; HHEX; HHIP; HMGB1; HMOX1; HNRNPA2B1; HNRNPAB; HOXB3; HOXB5; HOXB6; HOXC10; HOXC11; HOXC4; HOXD11; HPS5; HS3ST2; HS3ST3A1; HSP90AB1; HSPB6; HSPD1; HSPE1; HTN1; ICA1.
CREB1 controls expression of ICAM5; ICE2; ID1 [PMID 10872467, 11027551, 11840323, 18160048, 21486943, 27128622]; IFT52; IFT57; IKBKB; IL1RAPL1; ILRUN; ILVBL; ING3; ING4; IRF2BPL; IRX3; IRX4; IRX6; ISCU; ISG20; ITFG2; IVNS1ABP; IWS1; JADE1; JADE2; JAG1; JMJD1C; JOSD1.
CREB1 controls expression of JUN; JUND; JUP; KCNA5; KCNF1; KCNJ2; KCTD8; KDELR1; KDELR2; KDELR3; KICS2; KIF17; KIF9; KLF13; KLHL12; KLHL18; KNL1; KPTN; KTN1; KXD1; KYAT1; LDHA [PMID 8955077, 9632793, 14645546]; LETM2; LGR5; LHX5.
CREB1 controls expression of LIAS; LIN54; LMBRD1; LMCD1; LMO4; LMTK2; LRP1B; LSM12; LTBP1; LYPD3; MAF; MAFF; MAGI1; MAOA; MAP1LC3A; MAP3K11; MAP3K13; MAP3K7; MAPK10; MAPKAPK5; MAPKAPK5-AS1; MARCHF6; MBIP; MBNL2; MCAM.
CREB1 controls expression of MDN1; MECR; MED15; MED27; MEIS2; MIR9-1HG; MITF [PMID 10942418, 10982026, 18281284, 18786412, 19403660, 19995375 and 7 more]; MLF2; MLLT6; MMUT; MRC2; MRGPRF; MRM3; MRRF; MSX2; MXD1; MYH7; MYL6; MYRF; MZT2B; NAPA; NARS2; NAT10; NCALD; NCAM1.
CREB1 controls expression of NCAPH2; NCDN; NDST1; NDUFA10; NDUFB2; NEDD1; NEUROD6; NF1; NFATC1; NFKB2; NFKBID; NIN; NINJ1; NKIRAS2; NKX6-1; NOC4L; NOL10; NOL4; NOLC1; NPAS4; NPPC; NPTX1; NR2E1; NR3C1; NR6A1.
CREB1 controls expression of NRDC; NSD3; NTRK2; NTRK3; NUBPL; NUDT3; NUFIP1; NUP155; NUP214; NUP42; NUP98; OARD1; ODR4; OGDH; ORAI3; ORMDL2; ORMDL3; OSBP; OSBPL9; OSR1; OXNAD1; PABPC1; PACRGL; PACSIN3; PAFAH1B1.
CREB1 controls expression of PAK1; PAK3; PAMR1; PARD6A; PAX3; PAX7; PCIF1; PCK1 [PMID 7565696, 8813720, 9632808, 15616563, 16098831]; PCSK1; PCSK2; PDAP1; PDE7A; PDLIM3; PDP1; PDXDC1; PEG3; PELP1; PENK; PER1 [PMID 9333243, 9427249, 14750904, 17994337]; PFAS; PHACTR3; PHF20L1; PHF21A; PHF8; PHLPP1.
CREB1 controls expression of PINX1; PIP4K2A; PITPNC1; PITX2; PKP4; PLCD3; PLK4; PLSCR3; PNMA3; PNMA6A; PNPLA3; PNRC1; POGZ; POLB; POLDIP3; POU2AF1; PPARGC1A [PMID 10643692, 10713165, 12563009, 12808457, 23201126, 23416000 and 10 more]; PPHLN1; PPIG; PPM1A; PPP1R15A; PPP2R2A; PPP2R5B; PPP4R3A; PRDM10.
CREB1 controls expression of PRELID1; PRICKLE1; PRICKLE2; PRKCH; PRPF31; PRR3; PRRC2A; PRRC2C; PSENEN; PSKH1; PSMB2; PSMB8; PTGES3; PTGR3; PTP4A1; PTPN23; PTPRU; QRICH1; RAB1A; RAB24; RAB25; RAB2A; RAB3A; RAB6A; RAB7A.
CREB1 controls expression of RAD51C; RAI1; RALGAPA1P1; RAP1GDS1; RBBP8; RBKS; RBM15B; RBM18; RBMS2; RBP5; RCAN1; RCE1; RECQL5; RELB; RFC1; RFX5; RHOQ; RING1; RIPK4; RIPOR1; RNF166; RNF40; RNF44; RNF5; RNF7.
CREB1 controls expression of RNPS1; RPL41; RPL9; RPRD1A; RPS29; RPS3; RPS6KA3; RRM1; RUNDC3A; RUSC1; RUSC1-AS1; SAMD12; SAP30BP; SARNP; SART3; SCAMP5; SCFD2; SCG2; SCLT1; SDHAF2; SDHB; SEC24D; SEMA3B; SEMA4C; SENP2.
CREB1 controls expression of SERTAD3; SEZ6L2; SGIP1; SH2D2A; SHANK2; SHISA6; SIDT2; SIK1; SIK2; SLC18A2; SLC20A2; SLC25A25; SLC25A3; SLC25A37; SLC30A5; SLC31A1; SLC35E1; SLC35F5; SLC38A1; SLC38A2; SLC38A4; SLC66A2; SLC6A5; SMAD1; SMARCA5.
CREB1 controls expression of SMARCAD1; SMARCD1; SMPD4; SMS; SNAP25; SNAPC5; SNF8; SNRNP40; SNRPG; SOCS4; SOX12; SPAG9; SPATA7; SPI1; SPRED2; SPRY2; SRCIN1; SREBF2; SRP54; SRSF1; SRSF6; SSBP3; SSNA1; SST [PMID 18511691]; SSTR2.
CREB1 controls expression of ST13; STAT3; STK16; STK19; STX4; SUCO; SULT4A1; SUV39H2; SYNCRIP; SYNGR3; SYT11; SYT12; TACR1; TAF2; TAFA1; TAGLN2; TAPT1; TAPT1-AS1; TBC1D15; TBC1D32; TBX2; TCEAL9; TEX14; TFPT; TGFB3.
CREB1 controls expression of TGIF2; TH; THADA; THOC1; TIGAR; TIPRL; TLE3; TLK1; TLNRD1; TM2D2; TMEM147; TMEM175; TMEM183A; TMEM33; TMEM39A; TMEM59L; TMEM86A; TMUB2; TNFAIP1; TP53INP2; TPM4; TPR; TPT1; TRA2B; TRAF4.
CREB1 controls expression of TRAP1; TRAPPC1; TRIB1; TRIM27; TRIM39; TRMT10A; TRPC1; TSC22D2; TSC22D3; TSHZ2; TSPAN7; TUBB2B; U2AF1L4; UBA52; UBA6; UBE2B; UBE2D3; UBE2H; UBE4A; UBQLN2; UCN; UMPS; USP14; USP2; USP36.
CREB1 controls expression of USP48; VAMP2; VGF [PMID 1377233, 1570299, 1861162, 2017159, 2676516, 7595538 and 11 more]; VIS1; VPS37A; VPS37B; VPS4B; WDHD1; WFDC3; WFIKKN2; WNT10A; XPNPEP1; XPR1; XRCC6; XRN2; YJU2B; YTHDC2; YTHDF3; YWHAZ; ZBTB11; ZBTB12; ZBTB20; ZBTB21; ZBTB37; ZC3H10.
CREB1 controls expression of ZC3H18-AS1; ZCCHC17; ZCRB1; ZFAND5; ZFY; ZFYVE27; ZGRF1; ZIM2; ZMYM2; ZMYM4; ZMYND15; ZNF184; ZNF2; ZNF23; ZNF335; ZNF367; ZNF576; ZNF593; ZNF687; ZNF711; ZZEF1.
CREB1 has its expression controlled by E4F1; HNF4A; IRF1; MEF2A; MTF1; NKX2-1; REL; RELA; RORA; SMAD4; SP1; TFCP2.